# translation initiation factor activity (GO:0003743)

Organism: Homo sapiens
Source: miEAA, GO Annotations indirect mature

microRNAs (848):
hsa-let-7a-3p hsa-let-7a-5p hsa-let-7b-3p hsa-let-7b-5p hsa-let-7c-5p hsa-let-7d-5p hsa-let-7e-5p hsa-let-7f-1-3p hsa-let-7f-5p hsa-let-7g-5p hsa-let-7i-5p hsa-miR-1-3p hsa-miR-100-3p hsa-miR-101-3p hsa-miR-103a-3p hsa-miR-106a-5p hsa-miR-106b-5p hsa-miR-107 hsa-miR-10a-5p hsa-miR-10b-3p hsa-miR-10b-5p hsa-miR-1178-5p hsa-miR-1180-3p hsa-miR-1184 hsa-miR-1193
hsa-miR-1203 hsa-miR-1205 hsa-miR-1206 hsa-miR-1207-5p hsa-miR-1224-3p hsa-miR-1224-5p hsa-miR-1226-3p hsa-miR-1228-3p hsa-miR-1229-3p hsa-miR-1237-5p hsa-miR-1238-3p hsa-miR-124-3p hsa-miR-1243 hsa-miR-1245a hsa-miR-1247-5p hsa-miR-1249-5p hsa-miR-1250-3p hsa-miR-1252-5p hsa-miR-1253 hsa-miR-1255a hsa-miR-1255b-2-3p hsa-miR-1255b-5p hsa-miR-1257 hsa-miR-125a-3p hsa-miR-125a-5p
hsa-miR-125b-5p hsa-miR-126-5p hsa-miR-1260b hsa-miR-1262 hsa-miR-1271-3p hsa-miR-1273h-3p hsa-miR-1275 hsa-miR-1277-5p hsa-miR-1279 hsa-miR-128-3p hsa-miR-1284 hsa-miR-1285-3p hsa-miR-1286 hsa-miR-129-5p hsa-miR-1294 hsa-miR-1298-3p hsa-miR-1298-5p hsa-miR-1302 hsa-miR-1303 hsa-miR-130b-5p hsa-miR-132-3p hsa-miR-1321 hsa-miR-1323 hsa-miR-1343-3p hsa-miR-1343-5p
hsa-miR-136-5p hsa-miR-137-3p hsa-miR-141-3p hsa-miR-142-3p hsa-miR-142-5p hsa-miR-144-3p hsa-miR-145-3p hsa-miR-145-5p hsa-miR-148a-3p hsa-miR-148b-3p hsa-miR-149-3p hsa-miR-149-5p hsa-miR-150-5p hsa-miR-151a-3p hsa-miR-151a-5p hsa-miR-152-3p hsa-miR-152-5p hsa-miR-155-5p hsa-miR-15a-5p hsa-miR-15b-5p hsa-miR-16-1-3p hsa-miR-16-2-3p hsa-miR-16-5p hsa-miR-17-3p hsa-miR-17-5p
hsa-miR-181b-2-3p hsa-miR-181b-3p hsa-miR-181b-5p hsa-miR-1827 hsa-miR-183-5p hsa-miR-184 hsa-miR-185-5p hsa-miR-186-3p hsa-miR-186-5p hsa-miR-187-5p hsa-miR-18a-3p hsa-miR-190a-3p hsa-miR-191-5p hsa-miR-1911-5p hsa-miR-1913 hsa-miR-1914-3p hsa-miR-1915-3p hsa-miR-192-5p hsa-miR-193b-3p hsa-miR-194-5p hsa-miR-195-3p hsa-miR-195-5p hsa-miR-196a-3p hsa-miR-196a-5p hsa-miR-197-3p
hsa-miR-19a-3p hsa-miR-19b-3p hsa-miR-203b-3p hsa-miR-204-3p hsa-miR-204-5p hsa-miR-2053 hsa-miR-2054 hsa-miR-206 hsa-miR-208a-3p hsa-miR-208b-3p hsa-miR-20a-5p hsa-miR-20b-5p hsa-miR-21-5p hsa-miR-211-5p hsa-miR-2115-5p hsa-miR-2117 hsa-miR-212-3p hsa-miR-212-5p hsa-miR-214-3p hsa-miR-215-5p hsa-miR-216a-3p hsa-miR-218-5p hsa-miR-221-3p hsa-miR-222-3p hsa-miR-223-5p
hsa-miR-2276-5p hsa-miR-2277-3p hsa-miR-23b-3p hsa-miR-24-3p hsa-miR-2467-3p hsa-miR-25-3p hsa-miR-26a-5p hsa-miR-26b-5p hsa-miR-27a-3p hsa-miR-27b-3p hsa-miR-28-3p hsa-miR-2909 hsa-miR-29a-3p hsa-miR-300 hsa-miR-302a-3p hsa-miR-302b-3p hsa-miR-302b-5p hsa-miR-302c-3p hsa-miR-302c-5p hsa-miR-302d-3p hsa-miR-302d-5p hsa-miR-302e hsa-miR-3065-5p hsa-miR-30a-3p hsa-miR-30a-5p
hsa-miR-30b-5p hsa-miR-30c-5p hsa-miR-30d-3p hsa-miR-30d-5p hsa-miR-30e-3p hsa-miR-31-3p hsa-miR-3116 hsa-miR-3120-3p hsa-miR-3120-5p hsa-miR-3121-3p hsa-miR-3123 hsa-miR-3125 hsa-miR-3126-5p hsa-miR-3129-3p hsa-miR-3133 hsa-miR-3136-3p hsa-miR-3143 hsa-miR-3144-5p hsa-miR-3145-3p hsa-miR-3149 hsa-miR-3150a-3p hsa-miR-3150b-3p hsa-miR-3152-3p hsa-miR-3154 hsa-miR-3158-5p
hsa-miR-3160-3p hsa-miR-3161 hsa-miR-3162-5p hsa-miR-3175 hsa-miR-3184-3p hsa-miR-3184-5p hsa-miR-3187-3p hsa-miR-3187-5p hsa-miR-3189-5p hsa-miR-3190-3p hsa-miR-3192-5p hsa-miR-3197 hsa-miR-32-5p hsa-miR-3200-3p hsa-miR-320a-3p hsa-miR-320b hsa-miR-320c hsa-miR-320d hsa-miR-323b-5p hsa-miR-324-3p hsa-miR-328-5p hsa-miR-329-3p hsa-miR-331-3p hsa-miR-335-3p hsa-miR-33a-5p
hsa-miR-33b-5p hsa-miR-340-3p hsa-miR-340-5p hsa-miR-342-5p hsa-miR-345-3p hsa-miR-345-5p hsa-miR-34a-5p hsa-miR-34c-3p hsa-miR-3609 hsa-miR-361-3p hsa-miR-361-5p hsa-miR-3613-3p hsa-miR-3613-5p hsa-miR-3616-3p hsa-miR-3617-5p hsa-miR-3619-3p hsa-miR-3619-5p hsa-miR-362-3p hsa-miR-3620-3p hsa-miR-3622a-5p hsa-miR-363-3p hsa-miR-3649 hsa-miR-3654 hsa-miR-3657 hsa-miR-3658
hsa-miR-3660 hsa-miR-3662 hsa-miR-3663-5p hsa-miR-3664-5p hsa-miR-367-3p hsa-miR-3671 hsa-miR-3672 hsa-miR-3674 hsa-miR-3678-3p hsa-miR-3680-3p hsa-miR-3681-3p hsa-miR-3686 hsa-miR-3688-5p hsa-miR-3689a-5p hsa-miR-3689b-5p hsa-miR-3689d hsa-miR-3689e hsa-miR-3689f hsa-miR-3690 hsa-miR-3691-3p hsa-miR-371a-5p hsa-miR-371b-5p hsa-miR-372-3p hsa-miR-372-5p hsa-miR-373-3p
hsa-miR-373-5p hsa-miR-374a-5p hsa-miR-374b-3p hsa-miR-375-3p hsa-miR-376a-2-5p hsa-miR-376a-3p hsa-miR-376b-5p hsa-miR-376c-5p hsa-miR-377-5p hsa-miR-378a-5p hsa-miR-380-3p hsa-miR-381-3p hsa-miR-382-3p hsa-miR-382-5p hsa-miR-383-3p hsa-miR-3908 hsa-miR-3910 hsa-miR-3914 hsa-miR-3916 hsa-miR-3918 hsa-miR-3921 hsa-miR-3925-5p hsa-miR-3927-3p hsa-miR-3929 hsa-miR-3934-5p
hsa-miR-3937 hsa-miR-3940-5p hsa-miR-3941 hsa-miR-3942-5p hsa-miR-3973 hsa-miR-3978 hsa-miR-410-3p hsa-miR-410-5p hsa-miR-411-5p hsa-miR-412-3p hsa-miR-421 hsa-miR-423-3p hsa-miR-423-5p hsa-miR-424-5p hsa-miR-425-5p hsa-miR-4252 hsa-miR-4256 hsa-miR-4257 hsa-miR-4263 hsa-miR-4270 hsa-miR-4273 hsa-miR-4275 hsa-miR-4276 hsa-miR-4279 hsa-miR-4280
hsa-miR-4282 hsa-miR-4284 hsa-miR-4289 hsa-miR-4290 hsa-miR-4292 hsa-miR-4298 hsa-miR-4302 hsa-miR-4306 hsa-miR-4308 hsa-miR-4314 hsa-miR-4316 hsa-miR-4319 hsa-miR-4326 hsa-miR-4328 hsa-miR-4420 hsa-miR-4422 hsa-miR-4423-3p hsa-miR-4426 hsa-miR-4429 hsa-miR-4435 hsa-miR-4436b-5p hsa-miR-4438 hsa-miR-4441 hsa-miR-4445-3p hsa-miR-4446-5p
hsa-miR-4450 hsa-miR-4451 hsa-miR-4458 hsa-miR-4467 hsa-miR-4469 hsa-miR-4470 hsa-miR-4474-3p hsa-miR-4477b hsa-miR-4478 hsa-miR-4488 hsa-miR-4495 hsa-miR-4496 hsa-miR-4500 hsa-miR-4501 hsa-miR-4507 hsa-miR-4509 hsa-miR-4510 hsa-miR-452-3p hsa-miR-4522 hsa-miR-4524a-3p hsa-miR-4525 hsa-miR-4526 hsa-miR-4536-5p hsa-miR-455-3p hsa-miR-4635
hsa-miR-4643 hsa-miR-4644 hsa-miR-4646-5p hsa-miR-4647 hsa-miR-4649-3p hsa-miR-4650-3p hsa-miR-4652-3p hsa-miR-4653-3p hsa-miR-4653-5p hsa-miR-4659a-3p hsa-miR-4659b-3p hsa-miR-466 hsa-miR-4662b hsa-miR-4665-5p hsa-miR-4666a-3p hsa-miR-4666a-5p hsa-miR-4666b hsa-miR-4667-3p hsa-miR-4667-5p hsa-miR-4668-3p hsa-miR-4669 hsa-miR-4672 hsa-miR-4677-5p hsa-miR-4680-5p hsa-miR-4682
hsa-miR-4686 hsa-miR-4689 hsa-miR-4690-3p hsa-miR-4697-5p hsa-miR-4698 hsa-miR-4699-3p hsa-miR-4699-5p hsa-miR-4700-5p hsa-miR-4701-5p hsa-miR-4703-5p hsa-miR-4704-5p hsa-miR-4714-5p hsa-miR-4716-3p hsa-miR-4716-5p hsa-miR-4719 hsa-miR-4720-3p hsa-miR-4722-5p hsa-miR-4723-5p hsa-miR-4724-3p hsa-miR-4726-3p hsa-miR-4728-5p hsa-miR-4731-5p hsa-miR-4732-3p hsa-miR-4736 hsa-miR-4739
hsa-miR-4742-3p hsa-miR-4742-5p hsa-miR-4743-3p hsa-miR-4744 hsa-miR-4751 hsa-miR-4752 hsa-miR-4753-3p hsa-miR-4753-5p hsa-miR-4755-3p hsa-miR-4755-5p hsa-miR-4756-5p hsa-miR-4757-5p hsa-miR-4758-3p hsa-miR-4760-3p hsa-miR-4761-5p hsa-miR-4763-3p hsa-miR-4766-3p hsa-miR-4766-5p hsa-miR-4768-3p hsa-miR-4776-5p hsa-miR-4777-3p hsa-miR-4778-5p hsa-miR-4781-3p hsa-miR-4784 hsa-miR-4785
hsa-miR-4789-3p hsa-miR-4795-3p hsa-miR-4795-5p hsa-miR-4796-3p hsa-miR-4799-5p hsa-miR-4802-5p hsa-miR-4803 hsa-miR-4804-3p hsa-miR-484 hsa-miR-485-5p hsa-miR-486-3p hsa-miR-488-3p hsa-miR-490-3p hsa-miR-491-3p hsa-miR-493-3p hsa-miR-493-5p hsa-miR-494-5p hsa-miR-495-3p hsa-miR-497-3p hsa-miR-497-5p hsa-miR-499a-5p hsa-miR-5000-5p hsa-miR-5002-5p hsa-miR-5004-5p hsa-miR-5006-3p
hsa-miR-5007-3p hsa-miR-5008-5p hsa-miR-5010-5p hsa-miR-5011-3p hsa-miR-5011-5p hsa-miR-504-5p hsa-miR-505-3p hsa-miR-505-5p hsa-miR-506-5p hsa-miR-5089-5p hsa-miR-5093 hsa-miR-5094 hsa-miR-510-3p hsa-miR-5100 hsa-miR-511-3p hsa-miR-511-5p hsa-miR-512-3p hsa-miR-513b-5p hsa-miR-516a-3p hsa-miR-516b-3p hsa-miR-5187-5p hsa-miR-5189-5p hsa-miR-5190 hsa-miR-5193 hsa-miR-5194
hsa-miR-5197-5p hsa-miR-519d-3p hsa-miR-520a-3p hsa-miR-520b-3p hsa-miR-520c-3p hsa-miR-520d-3p hsa-miR-520d-5p hsa-miR-520e-3p hsa-miR-520f-3p hsa-miR-520g-3p hsa-miR-520g-5p hsa-miR-520h hsa-miR-524-5p hsa-miR-526b-3p hsa-miR-532-3p hsa-miR-541-3p hsa-miR-542-3p hsa-miR-542-5p hsa-miR-543 hsa-miR-544a hsa-miR-545-3p hsa-miR-548a-5p hsa-miR-548ab hsa-miR-548ac hsa-miR-548ad-5p
hsa-miR-548ae-3p hsa-miR-548ae-5p hsa-miR-548ah-3p hsa-miR-548ah-5p hsa-miR-548aj-3p hsa-miR-548ak hsa-miR-548al hsa-miR-548am-3p hsa-miR-548am-5p hsa-miR-548an hsa-miR-548ap-5p hsa-miR-548aq-3p hsa-miR-548aq-5p hsa-miR-548ar-5p hsa-miR-548as-3p hsa-miR-548as-5p hsa-miR-548au-5p hsa-miR-548av-5p hsa-miR-548ay-5p hsa-miR-548az-5p hsa-miR-548b-5p hsa-miR-548bb-3p hsa-miR-548bb-5p hsa-miR-548c-3p hsa-miR-548c-5p
hsa-miR-548d-3p hsa-miR-548d-5p hsa-miR-548e-5p hsa-miR-548h-3p hsa-miR-548h-5p hsa-miR-548i hsa-miR-548j-3p hsa-miR-548j-5p hsa-miR-548k hsa-miR-548l hsa-miR-548m hsa-miR-548n hsa-miR-548o-3p hsa-miR-548o-5p hsa-miR-548p hsa-miR-548s hsa-miR-548t-5p hsa-miR-548v hsa-miR-548w hsa-miR-548x-3p hsa-miR-548y hsa-miR-548z hsa-miR-549a-3p hsa-miR-550a-3-5p hsa-miR-550a-5p
hsa-miR-550b-2-5p hsa-miR-550b-3p hsa-miR-554 hsa-miR-5571-5p hsa-miR-5579-3p hsa-miR-5580-3p hsa-miR-5582-5p hsa-miR-5583-3p hsa-miR-5583-5p hsa-miR-5584-5p hsa-miR-5589-5p hsa-miR-559 hsa-miR-5590-3p hsa-miR-561-3p hsa-miR-562 hsa-miR-568 hsa-miR-5680 hsa-miR-5685 hsa-miR-5688 hsa-miR-569 hsa-miR-5692a hsa-miR-5696 hsa-miR-5698 hsa-miR-5699-5p hsa-miR-570-3p
hsa-miR-5700 hsa-miR-576-5p hsa-miR-578 hsa-miR-579-3p hsa-miR-580-5p hsa-miR-582-5p hsa-miR-583 hsa-miR-585-5p hsa-miR-588 hsa-miR-590-3p hsa-miR-590-5p hsa-miR-599 hsa-miR-602 hsa-miR-603 hsa-miR-605-3p hsa-miR-6074 hsa-miR-6076 hsa-miR-6077 hsa-miR-6086 hsa-miR-6089 hsa-miR-612 hsa-miR-6124 hsa-miR-6125 hsa-miR-6127 hsa-miR-6129
hsa-miR-613 hsa-miR-6130 hsa-miR-6131 hsa-miR-6132 hsa-miR-6133 hsa-miR-615-3p hsa-miR-616-5p hsa-miR-6165 hsa-miR-617 hsa-miR-619-5p hsa-miR-623 hsa-miR-625-5p hsa-miR-627-3p hsa-miR-627-5p hsa-miR-630 hsa-miR-640 hsa-miR-641 hsa-miR-642a-5p hsa-miR-644a hsa-miR-646 hsa-miR-6500-3p hsa-miR-6504-3p hsa-miR-6505-3p hsa-miR-6506-5p hsa-miR-6507-5p
hsa-miR-6508-5p hsa-miR-6511b-5p hsa-miR-6515-3p hsa-miR-652-3p hsa-miR-653-5p hsa-miR-654-5p hsa-miR-656-3p hsa-miR-658 hsa-miR-660-5p hsa-miR-661 hsa-miR-664b-3p hsa-miR-665 hsa-miR-670-3p hsa-miR-670-5p hsa-miR-671-5p hsa-miR-6715b-3p hsa-miR-6719-3p hsa-miR-6730-3p hsa-miR-6731-5p hsa-miR-6734-5p hsa-miR-6738-5p hsa-miR-6739-3p hsa-miR-6742-3p hsa-miR-6744-3p hsa-miR-6749-3p
hsa-miR-6750-5p hsa-miR-6751-5p hsa-miR-6754-3p hsa-miR-6754-5p hsa-miR-6755-3p hsa-miR-6758-5p hsa-miR-6763-5p hsa-miR-6764-5p hsa-miR-6765-3p hsa-miR-6765-5p hsa-miR-6769a-5p hsa-miR-6769b-5p hsa-miR-6770-3p hsa-miR-6771-3p hsa-miR-6777-3p hsa-miR-6777-5p hsa-miR-6778-3p hsa-miR-6780a-3p hsa-miR-6781-5p hsa-miR-6783-3p hsa-miR-6785-5p hsa-miR-6787-3p hsa-miR-6790-3p hsa-miR-6791-5p hsa-miR-6792-5p
hsa-miR-6793-5p hsa-miR-6794-5p hsa-miR-6795-5p hsa-miR-6796-3p hsa-miR-6797-3p hsa-miR-6797-5p hsa-miR-6798-5p hsa-miR-6803-5p hsa-miR-6804-5p hsa-miR-6805-5p hsa-miR-6807-5p hsa-miR-6808-5p hsa-miR-6809-3p hsa-miR-6809-5p hsa-miR-6811-5p hsa-miR-6813-3p hsa-miR-6815-5p hsa-miR-6820-5p hsa-miR-6821-3p hsa-miR-6822-5p hsa-miR-6825-5p hsa-miR-6827-5p hsa-miR-6830-3p hsa-miR-6831-5p hsa-miR-6832-3p
hsa-miR-6833-5p hsa-miR-6835-3p hsa-miR-6836-5p hsa-miR-6837-3p hsa-miR-6838-5p hsa-miR-6841-3p hsa-miR-6843-3p hsa-miR-6848-3p hsa-miR-6849-3p hsa-miR-6850-3p hsa-miR-6851-5p hsa-miR-6852-5p hsa-miR-6853-3p hsa-miR-6856-3p hsa-miR-6856-5p hsa-miR-6857-5p hsa-miR-6858-5p hsa-miR-6859-5p hsa-miR-6860 hsa-miR-6864-3p hsa-miR-6865-5p hsa-miR-6866-5p hsa-miR-6867-5p hsa-miR-6870-3p hsa-miR-6870-5p
hsa-miR-6873-5p hsa-miR-6875-3p hsa-miR-6875-5p hsa-miR-6878-3p hsa-miR-6878-5p hsa-miR-6881-3p hsa-miR-6883-5p hsa-miR-6884-5p hsa-miR-6885-3p hsa-miR-6885-5p hsa-miR-6887-5p hsa-miR-6888-3p hsa-miR-6889-3p hsa-miR-6889-5p hsa-miR-6892-3p hsa-miR-6892-5p hsa-miR-6893-5p hsa-miR-6895-5p hsa-miR-7-1-3p hsa-miR-7-2-3p hsa-miR-7-5p hsa-miR-7106-5p hsa-miR-7108-5p hsa-miR-7109-5p hsa-miR-7111-3p
hsa-miR-7111-5p hsa-miR-7113-3p hsa-miR-7150 hsa-miR-7151-3p hsa-miR-7155-3p hsa-miR-7156-5p hsa-miR-7158-3p hsa-miR-7159-5p hsa-miR-7160-5p hsa-miR-7162-5p hsa-miR-744-5p hsa-miR-758-3p hsa-miR-760 hsa-miR-761 hsa-miR-764 hsa-miR-765 hsa-miR-769-3p hsa-miR-769-5p hsa-miR-7844-5p hsa-miR-7845-5p hsa-miR-7849-3p hsa-miR-7850-5p hsa-miR-7851-3p hsa-miR-7856-5p hsa-miR-7977
hsa-miR-802 hsa-miR-8054 hsa-miR-8055 hsa-miR-8060 hsa-miR-8062 hsa-miR-8063 hsa-miR-8064 hsa-miR-8065 hsa-miR-8066 hsa-miR-8067 hsa-miR-8068 hsa-miR-8079 hsa-miR-8081 hsa-miR-8085 hsa-miR-8089 hsa-miR-8485 hsa-miR-873-3p hsa-miR-873-5p hsa-miR-875-5p hsa-miR-877-3p hsa-miR-877-5p hsa-miR-885-5p hsa-miR-888-5p hsa-miR-891a-3p hsa-miR-892c-5p
hsa-miR-9-3p hsa-miR-92a-1-5p hsa-miR-92a-2-5p hsa-miR-92a-3p hsa-miR-92b-3p hsa-miR-92b-5p hsa-miR-93-3p hsa-miR-93-5p hsa-miR-935 hsa-miR-937-5p hsa-miR-939-3p hsa-miR-939-5p hsa-miR-940 hsa-miR-944 hsa-miR-95-5p hsa-miR-9500 hsa-miR-96-3p hsa-miR-96-5p hsa-miR-98-3p hsa-miR-98-5p hsa-miR-99a-3p hsa-miR-99a-5p hsa-miR-99b-3p
